Disease: Alopecia Areata
Species: Homo sapiens
Database: DisGeNET, curated associations
UMLS: C0002171
Class: Disease or Syndrome

Associated genes (10):
- IL2RA (interleukin 2 receptor subunit alpha): score 0.43; CTD; 1 papers
- CTLA4 (cytotoxic T-lymphocyte associated protein 4): score 0.41; CTD; 1 papers
- STX17 (syntaxin 17): score 0.40; CTD; 1 papers
- IKZF4 (IKAROS family zinc finger 4): score 0.40; CTD; 1 papers
- CXCR3 (C-X-C motif chemokine receptor 3): score 0.30; CTD; 1 papers
- CXCL10 (C-X-C motif chemokine ligand 10): score 0.30; CTD; 1 papers
- CXCL9 (C-X-C motif chemokine ligand 9): score 0.30; CTD; 1 papers
- PRDX5 (peroxiredoxin 5): score 0.30; CTD; 1 papers
- ULBP3 (UL16 binding protein 3): score 0.30; CTD; 1 papers
- RAET1L (retinoic acid early transcript 1L): score 0.30; CTD; 1 papers
